# PMC9296062-Table 1.XLSX-up T274 Vs Control-Unnamed 12

Organism: Homo sapiens
Source: Enrichr library Rummagene signatures
Set type: gene sets mined from supplementary tables of open-access papers
Resource: https://rummagene.com/

Labelled up (793):
ATP2A3, RPL39, MAGEA1, PDE3A, ARID4B, TIMM23B, POLR1A, NPEPPS, FHOD1, FBXL13, RBPMS2, ZDHHC17, LYST, AP2B1, PRELID2, SUPT3H, GBF1, MED28, SHROOM2, SBF1, CREB5, SMIM8, CPT1A, TIPARP, CAPN2,
GCN1, PPP6R1, SCRN1, GLE1, IRX2, ZC3H18, FBXO24, SIK3, VSIG10, ZBTB40, TGFB1I1, SATB2, ZC3H7B, ZNF12, EYA3, CCT8, RAB34, GPR137B, FBLN1, USP54, TCF25, MGLL, RCL1, GATAD1, SNRNP40,
VIPR1, TP53BP1, FBXO7, TTC7A, MYRIP, KDM3B, DROSHA, MMADHC, ANO6, CCZ1, PPP2R3B, RAPGEF1, MTPN, AKT3, ZNF608, CHAF1A, CLIP2, AURKB, WDR1, KRT1, AP3B1, KLHL21, SERINC2, CDC14C, IFT172,
UCHL1, ANAPC7, PHC2, ZNF3, LDHB, ILKAP, PHEX, SCARA3, RNF10, NDUFA9, KRT14, GATAD2A, RAD54L2, ABCC2, EIF2S3B, FAM169A, AXL, DONSON, COL11A1, PYHIN1, ADARB1, ZNF646, VPS54, EP300, PKM,
DUSP16, PLEKHG1, GTF2I, CMSS1, BCAS3, ZNF524, INSR, CAPRIN1, RNF121, ANKDD1A, TTC19, ATAD5, NEMF, KDM2A, MYO1F, CALR, DNAJC7, RPS4X, ALDH8A1, ORC2, CD59, UBR4, NECTIN3, GALNT17, DNMT1,
PLK1, SLC29A2, FKBP1C, TBCK, KDM4B, MTRF1, CORO2A, ZNF236, ATAD2B, RPL37A, EFCAB11, TUBA1C, ARHGDIB, ZNF841, CLIP1, SLBP, PPP3CB, DCUN1D4, ACTG2, ATP6V0D1, DENND4A, RHOF, MSI2, EIF6, BAIAP2,
USP7, VPS72, ELF2, SOX6, MGA, PGD, CEP97, SLC35F2, SIRT3, NDE1, PABPC4, TYMS, CCZ1B, VAT1, TYK2, ABCC4, DNPH1, DRC11, SLC37A4, MAGEA2B, BUD13, MAGEA4, VDAC3, SIRT6, CDC14B,
DIAPH1, ARMC9, KCNK2, LIN54, EIF4G3, CFAP54, LIMK1, TENM3, CRIP1, FSTL3, MAST2, TPRN, RFX2, FNIP1, GLB1, NRIP1, LRRIQ1, PATL1, RBBP8, PATJ, NPHP4, AFF2, MAF1, VPS35, PTP4A2,
MPHOSPH8, NBAS, HIP1, ADCY9, ATP2A2, GPR75-ASB3, BOP1, NDUFS3, CHCHD10, GABARAP, EPS15, SLC25A24, GABRE, PHRF1, ATP1B3, RPL23A, VWA8, MINK1, NUP214, HEATR5B, YEATS2, MAGEA12, NCAPH, SMARCAL1, CLNS1A,
MED13, TAOK1, ANKHD1, SIAE, PPP2CA, ZFC3H1, TTC27, TIMP3, PNPO, INTS2, STIM1, BAZ1B, SERF2, OPTN, PDE4D, FLCN, AKR7A2, MAGEA3, OTUD7A, TTC7B, TWSG1, FRMD4A, EFEMP1, SLC38A6, PTPRG,
TTC1, UBAC2, PARPBP, ZC3H13, CDC40, RBM5, MAT2B, AKR7L, RNF114, ZNF267, SMIM19, PRRG1, RTN1, ATOX1, VPS8, NCKAP1, GRINA, TNS3, KDM1A, GNAI1, IPO11, STARD9, LAPTM5, RUVBL2, FBXO33,
UBE2O, WIPF1, WWC2, RPS14, RDX, FAM120B, SYNC, SORT1, ICMT, ME1, MAPK10, CHCHD2, TNRC6B, SMARCC1, NCOA3, ALG1L2, TINAGL1, PLEK, TMEM38B, SERAC1, DCTN5, COG5, PHACTR1, HAUS6, MAGEA6,
ASPSCR1, MYO1G, YAP1, ATG7, ADAMTS19, SEC23A, TATDN3, NEK7, SLC38A10, NEURL4, ARMC2, ZNFX1, FKBP1A, ALG1, ZC3HAV1, RALGAPA2, LRBA, IRF4, PLOD1, ARPC2, TTLL11, S100PBP, AKR7A3, TAOK3, CCNB1,
AFMID, PCDH9, ZW10, TRMT2B, ZBTB8A, EHD2, PACS2, PRMT5, TRIM69, ZNF639, FASN, SOX15, ZBTB1, EIF1, FAM117B, HMGA2, PREX2, MAPKAPK5, SETX, IFT122, UNC5D, ICA1L, TMEM131L, MAOA, EHMT1,
GARIN1A, SKA3, FRYL, LDLR, ZNF836, LAPTM4A, DYNLL1, AFG3L2, DTL, MGAT5, LAPTM4B, ANO5, LSM14A, MCM10, BGN, RPL37AP8, ZNF250, USP6, MAGEA11, NOX4, PKD2, MYL12B, NUP107, SYTL5, ZCCHC7,
ICA1, CDC42BPA, TUBA8, LRP5, COL24A1, CDC73, THAP4, MARK4, VRK2, SERPINE2, NAA15, SPRYD3, DENND3, CERS6, OXNAD1, NRG1, TPX2, SLC19A2, KRT16, ENOX1, LRP11, TRIP4, APEH, EBF1, ADPGK,
SLC38A2, GSR, CRIM1, NUP155, ME2, ENOX2, TGFB1, SIRT7, SSH2, DSTYK, ZNF618, WDR44, LARP4, PTPN13, SLC25A17, NLK, CARM1, TRIQK, CNPY3, RBCK1, SNX14, PIGN, UBR1, TMEM59, GRWD1,
SERINC1, MED1, TMF1, FCSK, SEPTIN6, PRKCB, ZNF217, UBQLN1, PCDH7, FAT3, ADAMTSL5, AP3M2, TMTC3, NIBAN2, ODR4, ERBB2, FHIP2B, RPLP1, FGD1, ARHGEF4, PRDM10, COL3A1, PROSER2, TASP1, NEO1,
TMEM209, EPHA2, NFAT5, PIP5K1A, NEK4, PALS1, TMOD3, IGFBP4, LARP1B, ZCCHC14, STAM, OSBPL9, GAB3, YWHAG, ARHGEF12, LCMT1, RRP12, BMPR2, RXRA, SHC2, MPO, ERI3, COL6A1, UBC, TRIM24,
RPLP2, CEP112, LDAH, SPIDR, UBAP2, PASK, EIF3A, RPS20, PTPN2, RNLS, CUL3, EFTUD2, ZXDC, PRKCA, MAGEA9, MICAL3, VAPA, TIMM23, SHMT1, RPS2, STXBP6, MLF2, MARCKSL1, MAPK6, SPG7,
NTM, ATP6V0B, HSPB1, SCAF4, SPOCK1, TM9SF4, POC1A, MARCHF1, GRB10, TCTN2, NPTN, KIF2A, G6PD, FARP1, XPO1, EML5, COG6, JAK1, SLC20A2, BNC2, NAV3, SHROOM3, BLCAP, VEGFC, PIP4K2A,
FUT8, LRIG1, TRAPPC11, NPAS2, EMB, PDE8A, DTNB, USP33, VPS33A, SCRIB, MET, SLC3A2, MAGEA10, SPPL3, PDLIM1, IRAG2, RFX3, HSPA12A, MAGEA8, PITPNA, P2RX4, PPWD1, FGFR2, UAP1, SETDB2,
MAGEA9B, TADA2A, SCAMP4, DPP8, KIAA1217, MLH3, SLC43A1, PTDSS1, FBXL4, RPS8, PRKCSH, COG2, ZBTB35, RPL5, ZMYND8, SYNGR2, XAB2, ANKAR, SCAF8, SEC24A, SIPA1L1, WIPF2, MYO10, G3BP1, NRF1,
VPS13C, USP4, ARHGAP10, TBC1D22A, MYO18A, PLA2G4A, SLC25A16, METAP2, RAD18, RBMS3, PEX13, SNTG1, PAN3, EGFL7, HDAC9, BBS7, LCOR, ECSIT, RIN2, ZNF512, H2AC7, TRAPPC4, TPRA1, VIRMA, AIMP1,
CEP43, PCBP2, NDUFS1, PRKD1, ADK, RPS6KB1, MT1X, FOXN3, NTRK1, WIPI1, SSU72, UBE4B, R3HDM1, DDB1, CHIC1, TM9SF2, DENND2B, SHKBP1, RASSF3, ZFYVE28, PLTP, PGGT1B, EIF2S3, ARHGEF28, PIR,
NFRKB, PLEKHA4, DESI1, SLC4A4, EIF2S2, RNF13, CPNE1, RNF24, AMOTL1, TFF1, XXYLT1, MAN1B1, ANKRD12, ASAP2, WASHC4, ORC1, CREB3L1, INVS, ACAD10, PRR12, PTPN14, KIF1B, PIEZO2, RSL1D1, SNTB2,
ETF1, STX17, TRPC4AP, DCTN4, ARAP2, ATAD1, MORC3, KATNAL1, SMURF2, UQCC1, QTRT2, SUFU, SH3PXD2A, BBS9, DNHD1, AFF3, MRPL38, SMYD5, LPP, IGFBP5, TUBB3, SND1, CRYZL1, TMEM94, EPHB6,
DNAH8, SS18L1, FMNL2, MNDA, KCTD16, ZNF169, KIF13A, LARP4B, SFI1, KIFC1, CBFA2T2, PLCD3, MYO9B, PRKDC, EIF3E, PRKG2, UFD1, FHIP2A, REV1, FAIM, TRAPPC9, HERC4, CBL, NBEA, RPTOR,
MYL12A, BCAT1, MARCHF6, BSCL2, CERS5, ARL6IP6, PPA2, ADAMTS7, XPO5, PIGB, CHCHD2P9, IFT88, NUP153, TUBB4B, EEF2, PIKFYVE, DDX55, CLK3, VPS13D, AIG1, PPP2R5E, NRIP3, MAP4K1, BRIP1, STRN3,
LETMD1, GPX2, SLF2, ITGB2, PCNX1, GANC, FBXW9, COX5B, USP32, RTN3, TMEM245, GOLM2, ATRNL1, DHRSX, CAP1, HNRNPH1, ESYT2, KANK2, WDFY3, WBP2NL, SATB1, LMNB2, DUS2, SLC49A4, RUSC2,
MAP4K2, MT2A, UBE2Z, EXOC4, PRSS57, PRPF6, INPP4B, CST3, ACIN1, EP400, DLG1, ASB3, GYPC, MAGEA2, ACTR1A, LIFR, COL12A1, BNIP3L, MDH1, RFWD3, HIPK3, RASSF8, BZW2, RNFT2, RAB31,
ATXN10, SAP130, ATP13A1, MSMB, SEMA6A, MLLT11, LRP6, MEA1, ZMAT3, ANKHD1-EIF4EBP3, CYTH1, APAF1, HMMR, MAP3K13, GPATCH3, CNOT1, NRG2, PIK3CB

Study: PMC9296062
